microRNA set: mmu05012 Parkinsons disease
Species: Mus musculus
Database: miEAA, miRWalk Pathways mature

microRNAs (19):
mmu-miR-7b-5p, mmu-miR-223-3p, mmu-miR-34b-5p, mmu-miR-24-3p, mmu-miR-503-5p, mmu-miR-9-5p, mmu-miR-133a-3p, mmu-miR-340-5p, mmu-miR-205-5p, mmu-miR-19b-3p, mmu-miR-362-5p, mmu-miR-425-5p, mmu-miR-30e-5p, mmu-let-7b-5p, mmu-miR-15a-5p, mmu-miR-26a-5p, mmu-miR-301b-3p, mmu-miR-541-5p, mmu-miR-181b-5p
